PMC7426400-Data Sheet 1.docx-11-CEBPB CEBPB
Homo sapiens, Enrichr library Rummagene transcription factors

Study: PMC7426400
Set type: gene sets mined from supplementary tables of open-access papers
Resource: https://rummagene.com/

Genes (10):
FOXP2, E2F4, MAZ, SP4, HNF4A, NFYA, ETS1, USF1, REST, SUZ12
